# phosphoglycolate phosphatase activity

Organism: Macaca mulatta
Source: Gene Ontology annotations
Aspect: molecular function
Evidence codes: IEA electronic annotation

Catalysis of the reaction: 2-phosphoglycolate + H2O = glycolate + phosphate.

Genes annotated directly (2):
- PGP (phosphoglycolate phosphatase): enables, IEA
- APTX (aprataxin): enables, IEA

Identifier: GO:0008967
Parent terms: is a phosphatase activity
